# NONHSAG001617

Organism: Homo sapiens
Source: miEAA, NPInter precursor

microRNAs (3):
hsa-mir-194-2, hsa-mir-196a-2, hsa-mir-98
